# thyroid gland (part 2 of 4)

Organism: Mus musculus
Source: Alliance of Genome Resources curated wild-type expression
Aspect: anatomical structure

Genes expressed here, continued:
- Dio2: (TS28, RT-PCR) PMID:24265449
- Dip2a: (TS28, RT-PCR) PMID:20861081
- Dkk4: (TS23, RNA in situ) PMID:21267068; (TS22, RNA in situ) PMID:14681479
- Dld: (TS22, RNA in situ) PMID:14681479; (TS22, RNA in situ) PMID:17626619
- Dll1 (delta like canonical Notch ligand 1): (TS22, RNA in situ) PMID:14681479
- Dlst (dihydrolipoamide S-succinyltransferase): (TS22, RNA in situ) PMID:14681479; (TS22, RNA in situ) PMID:17626619
- Dlx3 (distal-less homeobox 3): (TS22, RNA in situ) PMID:14681479
- Dmac2l (distal membrane arm assembly component 2 like): (TS28, knock-in reporter) PMID:24194600
- Dmap1: (TS28, knock-in reporter) PMID:24194600
- Dmd: (TS23, RNA in situ) PMID:7987307
- Dmrta2 (doublesex and mab-3 related transcription factor like family A2): (TS22, RNA in situ) PMID:14681479
- Dnaaf4: (TS28, knock-in reporter) PMID:24194600
- Dnaja1: (TS28, knock-in reporter) PMID:24194600
- Dnaja4: (TS28, knock-in reporter) PMID:24194600
- Dnajb12: (TS28, knock-in reporter) PMID:24194600
- Dnajc14: (TS28, knock-in reporter) PMID:24194600
- Dnajc16: (TS28, knock-in reporter) PMID:24194600; (TS22, RNA in situ) PMID:14681479
- Dnajc17: (TS28, western) PMID:20160132; (TS28, RT-PCR) PMID:20160132; 2 more
- Dnajc18: (TS28, knock-in reporter) PMID:24194600
- Dnajc30: (TS28, knock-in reporter) PMID:24194600
- Dnajc7 (DnaJ heat shock protein family (Hsp40) member C7): (TS28, knock-in reporter) PMID:24194600
- Dnajc9: (TS28, knock-in reporter) PMID:24194600
- Dnase1l2: (TS28, knock-in reporter) PMID:24194600
- Dnmt1: (TS22, RNA in situ) PMID:14681479
- Dnmt3b: (TS22, RNA in situ) PMID:14681479
- Dock10: (TS23, RNA in situ) PMID:21267068
- Dpf2: (TS22, RNA in situ) PMID:14681479
- Dpm1: (TS22, RNA in situ) PMID:14681479
- Dpm2: (TS28, knock-in reporter) PMID:24194600
- Dpm3: (TS28, knock-in reporter) PMID:24194600
- Dppa4: (TS23, RNA in situ) PMID:21267068
- Dpy30: (TS23, RNA in situ) PMID:21267068
- Dpyd: (TS22, RNA in situ) PMID:14681479; (TS23, RNA in situ) PMID:21267068
- Dram1: (TS28, knock-in reporter) PMID:24194600
- Drc8: (TS28, knock-in reporter) PMID:24194600
- Dsc3: (TS28, knock-in reporter) PMID:24194600
- Dse: (TS28, knock-in reporter) PMID:24194600
- Dsg2: (TS23, RNA in situ) PMID:21267068
- Dst: (TS28, knock-in reporter) PMID:24194600
- Dstn: (TS23, RNA in situ) PMID:21267068
- Dtd1: (TS22, RNA in situ) PMID:14681479
- Dtna (dystrobrevin alpha): (TS19, immunohistochemistry) PMID:15261837
- Dtymk: (TS22, RNA in situ) PMID:14681479
- Duox1: (TS23, immunohistochemistry) PMID:17332529; (TS25, immunohistochemistry) PMID:17332529; 3 more
- Duox2: (TS28, immunohistochemistry) PMID:17332529; (TS28, western) PMID:17332529; 3 more
- Dusp1: (TS22, RNA in situ) PMID:14681479
- Dusp14: (TS22, RNA in situ) PMID:14681479
- Dusp16: (TS22, RNA in situ) PMID:14681479
- Dusp22: (TS22, RNA in situ) PMID:14681479
- Dusp7: (TS22, RNA in situ) PMID:14681479
- Dyrk1a (dual-specificity tyrosine phosphorylation regulated kinase 1a): (TS22, RNA in situ) PMID:12466854; (TS28, northern) PMID:11159515
- Dyrk2: (TS28, northern) PMID:11159515
- Dyrk3: (TS28, northern) PMID:11159515
- E2f3: (TS22, RNA in situ) PMID:14681479
- E2f4: (TS22, RNA in situ) PMID:14681479
- Ece1 (endothelin converting enzyme 1): (TS23, RNA in situ) PMID:21267068
- Eci2: (TS28, knock-in reporter) PMID:24194600; (TS22, RNA in situ) PMID:14681479
- Edn2: (TS28, knock-in reporter) PMID:24194600
- Eef1akmt2: (TS28, knock-in reporter) PMID:24194600
- Efcab14: (TS28, knock-in reporter) PMID:24194600
- Efemp2 (epidermal growth factor-containing fibulin-like extracellular matrix protein 2): (TS28, knock-in reporter)
- Efna1: (TS22, RNA in situ) PMID:14681479
- Efna5: (TS22, RNA in situ) PMID:14681479
- Efnb1: (TS22, RNA in situ) PMID:14681479
- Egfr: (TS28, immunohistochemistry) PMID:30979723
- Ehmt2: (TS22, RNA in situ) PMID:14681479
- Eif1b: (TS28, knock-in reporter) PMID:24194600
- Eif2b3: (TS28, knock-in reporter) PMID:24194600
- Eif2b4: (TS28, knock-in reporter) PMID:24194600
- Eif4h: (TS28, knock-in reporter) PMID:24194600
- Elf1: (TS23, RNA in situ) PMID:21267068; (TS22, RNA in situ) PMID:14681479
- Elf2 (E74-like factor 2): (TS22, RNA in situ) PMID:14681479
- Elfn1 (leucine rich repeat and fibronectin type III, extracellular 1): (TS28, knock-in reporter) PMID:24194600; (TS23, RNA in situ) PMID:21267068
- Elk3: (TS22, RNA in situ) PMID:14681479
- Elof1: (TS28, knock-in reporter) PMID:24194600
- Elovl2: (TS22, RNA in situ) PMID:14681479; (TS23, RNA in situ) PMID:21267068
- Elovl6: (TS22, RNA in situ) PMID:14681479
- Emc10: (TS28, knock-in reporter) PMID:24194600
- Emc8 (ER membrane protein complex subunit 8): (TS28, knock-in reporter) PMID:24194600
- Emg1: (TS28, knock-in reporter) PMID:24194600
- Eml2: (TS28, knock-in reporter) PMID:24194600
- Eno1: (TS22, RNA in situ) PMID:14681479; (TS22, RNA in situ) PMID:17626619
- Eno2: (TS22, RNA in situ) PMID:17626619
- Eno3: (TS22, RNA in situ) PMID:17626619
- Enox1: (TS28, knock-in reporter) PMID:24194600
- Enpp2: (TS22, RNA in situ) PMID:14681479
- Entpd3: (TS22, RNA in situ) PMID:14681479
- Entpd6: (TS22, RNA in situ) PMID:14681479
- Epas1: (TS28, knock-in reporter) PMID:24194600; (TS23, RNA in situ) PMID:9178256
- Epb41l1: (TS28, knock-in reporter) PMID:24194600
- Epb41l4b: (TS23, RNA in situ) PMID:21267068; (TS28, knock-in reporter) PMID:24194600
- Epb41l5: (TS23, RNA in situ) PMID:21267068
- Epcam: (TS23, RNA in situ) PMID:21267068; (TS22, RNA in situ) PMID:14681479
- Epgn: (TS28, knock-in reporter) PMID:24194600
- Epha4: (TS22, RNA in situ) PMID:14681479
- Ephb3: (TS28, northern) PMID:7478528
- Ephb4: (TS28, northern) PMID:7478528
- Epn3: (TS28, knock-in reporter) PMID:24194600
- Eps8l1: (TS28, knock-in reporter) PMID:24194600
- Eps8l2: (TS23, RNA in situ) PMID:21267068; (TS28, knock-in reporter) PMID:24194600
- Erap1: (TS28, knock-in reporter)
- Erc1: (TS28, knock-in reporter) PMID:24194600
- Erf: (TS28, knock-in reporter) PMID:24194600
- Erg: (TS22, RNA in situ) PMID:14681479
- Erh: (TS22, RNA in situ) PMID:14681479
- Ermp1: (TS28, knock-in reporter) PMID:24194600
- Esco2 (establishment of sister chromatid cohesion N-acetyltransferase 2): (TS22, RNA in situ) PMID:14681479
- Esr1: (TS22, RNA in situ) PMID:14681479
- Esrp2: (TS23, RNA in situ) PMID:21267068
- Esrra: (TS23, RNA in situ) PMID:9256346; (TS28, knock-in reporter); 2 more
- Esrrg (estrogen-related receptor gamma): (TS28, knock-in reporter)
- Esyt3: (TS28, knock-in reporter) PMID:24194600
- Etfa: (TS22, RNA in situ) PMID:14681479
- Ethe1: (TS28, knock-in reporter) PMID:24194600
- Etl4: (TS23, RNA in situ) PMID:26678520
- Etnk1: (TS24, RNA in situ) PMID:15226823
- Ets1: (TS22, RNA in situ) PMID:14681479
- Ets2: (TS22, RNA in situ) PMID:12466854
- Etv1: (TS23, RNA in situ) PMID:9285689
- Etv4: (TS23, RNA in situ) PMID:9285689
- Etv5: (TS23, RNA in situ) PMID:9285689
- Etv6: (TS23, RNA in situ) PMID:21267068; (TS22, RNA in situ) PMID:14681479
- Eva1c (eva-1 homolog C): (TS22, RNA in situ) PMID:12466854
- Exo1: (TS23, RNA in situ) PMID:21267068
- Exosc8: (TS28, knock-in reporter) PMID:24194600
- Ext2: (TS22, RNA in situ) PMID:14681479
- Eya4 (EYA transcriptional coactivator and phosphatase 4): (TS28, knock-in reporter) PMID:24194600
- Ezr: (TS22, RNA in situ) PMID:14681479; (TS23, RNA in situ) PMID:21267068
- F2r: (TS28, northern) PMID:15457341
- F2rl1 (F2R like trypsin receptor 1): (TS28, RT-PCR) PMID:20152175
- Fam110d: (TS23, RNA in situ) PMID:21267068
- Fam111a: (TS23, RNA in situ) PMID:21267068
- Fam114a2: (TS22, RNA in situ) PMID:14681479
- Fam13b: (TS28, knock-in reporter) PMID:24194600
- Fam167a: (TS23, RNA in situ) PMID:21267068
- Fam199x: (TS23, RNA in situ) PMID:21267068
- Fam20a: (TS28, knock-in reporter) PMID:24194600
- Fam246a: (TS28, RT-PCR) PMID:32668405
- Fars2: (TS22, RNA in situ) PMID:14681479
- Fasn: (TS22, RNA in situ) PMID:14681479; (TS23, RNA in situ) PMID:21267068
- Fastkd2: (TS28, knock-in reporter) PMID:24194600
- Fastkd5: (TS23, RNA in situ) PMID:21267068
- Fat2: (TS23, RNA in situ) PMID:21267068
- Fat3: (TS28, RT-PCR) PMID:31202927
- Fbp2: (TS28, knock-in reporter) PMID:24194600
- Fbxl16 (F-box and leucine-rich repeat protein 16): (TS28, knock-in reporter) PMID:24194600
- Fbxl20: (TS28, knock-in reporter) PMID:24194600
- Fbxl22: (TS28, knock-in reporter) PMID:24194600
- Fbxo11: (TS28, knock-in reporter) PMID:24194600
- Fbxo30: (TS28, knock-in reporter) PMID:24194600
- Fcrl6: (TS28, knock-in reporter) PMID:24194600
- Fdps (farnesyl diphosphate synthetase): (TS22, RNA in situ) PMID:14681479
- Fdxacb1: (TS28, knock-in reporter) PMID:24194600
- Fermt3: (TS28, knock-in reporter) PMID:24194600
- Fgf1: (TS22, RNA in situ) PMID:14681479
- Fgf10: (TS28, knock-in reporter) PMID:24194600
- Fgf11: (TS22, RNA in situ) PMID:14681479
- Fgf14: (TS22, RNA in situ) PMID:14681479; (TS22, RNA in situ) PMID:17953485
- Fgf7: (TS24, RNA in situ) PMID:7655084; (TS22, RNA in situ) PMID:7655084
- Fgfr2: (TS22, RNA in situ) PMID:7655084; (TS22, RNA in situ) PMID:14681479; 1 more
- Fh1: (TS22, RNA in situ) PMID:14681479; (TS22, RNA in situ) PMID:17626619
- Ficd: (TS28, knock-in reporter) PMID:24194600
- Firre: (TS23, RNA in situ) PMID:21267068
- Firrm (FIGNL1 interacting regulator of recombination and mitosis): (TS28, knock-in reporter) PMID:24194600
- Fjx1: (TS28, knock-in reporter) PMID:24194600
- Fkbp3: (TS22, RNA in situ) PMID:14681479
- Fkbpl: (TS28, knock-in reporter) PMID:24194600
- Fli1: (TS22, RNA in situ) PMID:12466854
- Flot1: (TS22, RNA in situ) PMID:14681479
- Fmc1 (formation of mitochondrial complex V assembly factor 1): (TS28, knock-in reporter) PMID:24194600
- Fmnl3: (TS28, knock-in reporter) PMID:24194600
- Fn1 (fibronectin 1): (TS24, immunohistochemistry) PMID:8937746
- Fnta: (TS28, knock-in reporter) PMID:24194600
- Foxa1: (TS19, RNA in situ) PMID:8187630; (TS23, immunohistochemistry) PMID:15567715; 3 more
- Foxa2: (TS26, immunohistochemistry) PMID:15567715; (TS19, RNA in situ) PMID:8187630; 4 more
- Foxe1: (TS26, RNA in situ) PMID:12815622; (TS22, RNA in situ) PMID:12815622; 6 more
- Foxf1: (TS28, knock-in reporter) PMID:12711542
- Foxi2: (TS28, knock-in reporter) PMID:24194600
- Foxm1: (TS22, RNA in situ) PMID:14681479
- Foxo1: (TS28, knock-in reporter) PMID:24194600
- Foxo3: (TS28, knock-in reporter) PMID:24194600
- Foxp1: (TS28, knock-in reporter) PMID:24194600
- Frmd4b: (TS28, knock-in reporter) PMID:24194600
- Frs2: (TS28, knock-in reporter) PMID:24194600
- Fstl1: (TS28, RT-PCR) PMID:20861081
- Fth1: (TS28, knock-in reporter) PMID:24194600; (TS22, RNA in situ) PMID:14681479
- Fubp3: (TS22, RNA in situ) PMID:14681479
- Furin: (TS28, knock-in reporter) PMID:24194600
- Fus: (TS28, knock-in reporter) PMID:24194600
- Fv1: (TS23, RNA in situ) PMID:21267068
- Fzd1: (TS28, knock-in reporter)
- Fzd2: (TS22, RNA in situ) PMID:14681479; (TS22, RNA in situ) PMID:17953485; 2 more
- Fzd3: (TS28, knock-in reporter) PMID:24194600
- Fzd4: (TS23, RNA in situ) PMID:21267068; (TS28, knock-in reporter) PMID:24194600; 1 more
- Fzd5: (TS28, knock-in reporter) PMID:24194600
- Fzd6: (TS22, RNA in situ) PMID:14681479; (TS23, RNA in situ) PMID:21267068
- Fzd8: (TS28, knock-in reporter)
- G3bp1: (TS28, knock-in reporter) PMID:24194600; (TS22, RNA in situ) PMID:14681479
- Gabarapl2: (TS28, knock-in reporter) PMID:24194600
- Gabbr1: (TS28, knock-in reporter)
- Gabpa: (TS22, RNA in situ) PMID:12466854; (TS22, RNA in situ) PMID:14681479
- Gal: (TS28, knock-in reporter) PMID:24194600
- Galk1: (TS22, RNA in situ) PMID:14681479
- Galk2: (TS22, RNA in situ) PMID:14681479
- Galnt1: (TS22, RNA in situ) PMID:14681479
- Galnt12: (TS22, RNA in situ) PMID:14681479; (TS23, RNA in situ) PMID:21267068
- Galp: (TS28, knock-in reporter) PMID:24194600
- Ganab: (TS22, RNA in situ) PMID:14681479
- Gapdh: (TS22, RNA in situ) PMID:14681479; (TS22, RNA in situ) PMID:17626619
- Gars1: (TS22, RNA in situ) PMID:14681479
- Gart: (TS22, RNA in situ) PMID:12466854; (TS22, RNA in situ) PMID:14681479
- Gas1: (TS22, RNA in situ) PMID:14681479
- Gas5 (growth arrest specific 5): (TS22, RNA in situ) PMID:14681479
- Gata1: (TS22, RNA in situ) PMID:14681479
- Gcat: (TS22, RNA in situ) PMID:14681479
- Gck: (TS22, RNA in situ) PMID:17626619
- Gdi2: (TS22, RNA in situ) PMID:14681479
- Gfod1: (TS28, knock-in reporter) PMID:24194600
- Gfod2 (glucose-fructose oxidoreductase domain containing 2): (TS28, knock-in reporter) PMID:24194600
- Gfpt1: (TS28, knock-in reporter) PMID:24194600
- Gfra3: (TS26, RNA in situ) PMID:10860579
- Gfra4: (TS26, RNA in situ) PMID:10860579; (TS28, RNA in situ) PMID:10860579; 7 more
- Ghitm: (TS22, RNA in situ) PMID:14681479
- Gimap6 (GTPase, IMAP family member 6): (TS28, knock-in reporter) PMID:24194600
- Gimap8: (TS28, knock-in reporter) PMID:24194600
- Ginm1 (glycoprotein integral membrane 1): (TS28, knock-in reporter) PMID:24194600
- Gins1: (TS22, RNA in situ) PMID:14681479
- Gipr: (TS26, RNA in situ) PMID:35196509
- Gja1: (TS22, RNA in situ) PMID:14681479
- Gja8: (TS28, knock-in reporter) PMID:24194600
- Gjb2: (TS21, knock-in reporter) PMID:14686892
- Gkap1: (TS28, knock-in reporter) PMID:24194600
- Gkn1: (TS28, knock-in reporter) PMID:24194600
- Gls: (TS22, RNA in situ) PMID:14681479
- Glud1: (TS22, RNA in situ) PMID:14681479
- Glul: (TS22, RNA in situ) PMID:14681479
- Gm20186 (predicted gene, 20186): (TS22, RNA in situ) PMID:14681479
- Gm5648: (TS23, RNA in situ) PMID:21267068
- Gmip (Gem-interacting protein): (TS28, knock-in reporter) PMID:24194600
- Gmnn: (TS23, RNA in situ) PMID:21267068
- Gmpr2: (TS22, RNA in situ) PMID:14681479
- Gmps: (TS22, RNA in situ) PMID:14681479
- Gna13: (TS28, knock-in reporter) PMID:24194600
- Gnai2 (G protein subunit alpha i2): (TS22, RNA in situ) PMID:14681479
- Gnao1: (TS28, knock-in reporter) PMID:24194600
- Gne: (TS22, RNA in situ) PMID:14681479
- Gnpda2: (TS28, knock-in reporter) PMID:24194600
- Golga3: (TS28, knock-in reporter) PMID:24194600
- Golga4: (TS22, RNA in situ) PMID:14681479
- Gosr2: (TS28, knock-in reporter) PMID:24194600
- Got1 (glutamic-oxaloacetic transaminase 1, soluble): (TS28, knock-in reporter) PMID:24194600; (TS22, RNA in situ) PMID:14681479
- Got2: (TS22, RNA in situ) PMID:14681479
- Gpd1: (TS22, RNA in situ) PMID:14681479; (TS23, RNA in situ) PMID:21267068
- Gpd2: (TS22, RNA in situ) PMID:14681479
- Gpi1: (TS22, RNA in situ) PMID:14681479; (TS22, RNA in situ) PMID:17626619
- Gpnmb (glycoprotein (transmembrane) nmb): (TS23, RNA in situ) PMID:21267068
- Gpr137b: (TS28, knock-in reporter) PMID:24194600
- Gpr156: (TS28, knock-in reporter) PMID:24194600
- Gpr20: (TS28, knock-in reporter) PMID:24194600
- Gpx1: (TS28, knock-in reporter) PMID:24194600; (TS22, RNA in situ) PMID:14681479
- Gpx3: (TS28, knock-in reporter) PMID:24194600
- Gpx6: (TS22, RNA in situ) PMID:14681479
- Gramd1c: (TS28, knock-in reporter) PMID:24194600
- Grb7 (growth factor receptor bound protein 7): (TS23, RNA in situ) PMID:21267068
- Grhl2: (TS23, RNA in situ) PMID:21267068; (TS22, RNA in situ) PMID:14681479
- Grik1: (TS28, knock-in reporter) PMID:24194600
- Grin3b: (TS28, knock-in reporter) PMID:24194600
- Grk3: (TS23, RNA in situ) PMID:21267068
- Grk5: (TS28, knock-in reporter)
- Grm3: (TS28, knock-in reporter) PMID:24194600
- Grpel1: (TS23, RNA in situ) PMID:21267068
- Gsc: (TS28, RT-PCR) PMID:9598346; (TS20, RNA in situ) PMID:8101169
- Gsc2: (TS28, RT-PCR) PMID:9598346
- Gsk3b: (TS23, RNA in situ) PMID:21267068
- Gsta4: (TS22, RNA in situ) PMID:14681479
- Gstm2: (TS22, RNA in situ) PMID:14681479
- Gsto2: (TS22, RNA in situ) PMID:14681479
- Gstt1: (TS22, RNA in situ) PMID:14681479
- Gstt3: (TS23, RNA in situ) PMID:21267068
- Gstz1: (TS22, RNA in situ) PMID:14681479
- Gtf2e1: (TS22, RNA in situ) PMID:14681479
- Gtf3c2: (TS22, RNA in situ) PMID:14681479
- Gucy1a1: (TS22, RNA in situ) PMID:14681479
- Gucy1b1: (TS22, RNA in situ) PMID:14681479
- Guk1: (TS22, RNA in situ) PMID:14681479
- Gys1: (TS22, RNA in situ) PMID:14681479
- H2bc4: (TS22, RNA in situ) PMID:14681479
- Hadh: (TS22, RNA in situ) PMID:14681479; (TS23, RNA in situ) PMID:21267068
- Hadha: (TS22, RNA in situ) PMID:14681479
- Hagh: (TS22, RNA in situ) PMID:14681479
- Hap1: (TS22, RNA in situ) PMID:14681479; (TS23, RNA in situ) PMID:21267068; 1 more
- Hars1: (TS22, RNA in situ) PMID:14681479
- Haus6 (HAUS augmin-like complex, subunit 6): (TS22, RNA in situ) PMID:14681479
- Hbb-bh2: (TS28, knock-in reporter) PMID:24194600
- Hbp1: (TS23, RNA in situ) PMID:21267068
- Hbq1a: (TS28, knock-in reporter) PMID:24194600
- Hc: (TS28, knock-in reporter) PMID:24194600
- Hdac10 (histone deacetylase 10): (TS28, knock-in reporter) PMID:24194600
- Hdac4: (TS23, RNA in situ) PMID:21267068
- Hdac6: (TS23, RNA in situ) PMID:21267068
- Heg1: (TS28, knock-in reporter) PMID:24194600
- Helz2 (helicase with zinc finger 2, transcriptional coactivator): (TS22, RNA in situ) PMID:14681479
- Hemgn (hemogen): (TS28, knock-in reporter) PMID:24194600
- Herpud2: (TS28, knock-in reporter) PMID:24194600
- Hes1: (TS28, RT-PCR) PMID:21364918; (TS21, RT-PCR) PMID:21364918; 11 more
- Hes6: (TS22, RNA in situ) PMID:14681479
- Hexb: (TS28, knock-in reporter) PMID:24194600
- Hgd: (TS22, RNA in situ) PMID:14681479
- Hhex: (TS20, RNA in situ) PMID:9599004; (TS23, RNA in situ) PMID:9599004; 1 more
- Hhip: (TS28, RT-PCR) PMID:31202927
- Hibadh: (TS28, knock-in reporter) PMID:24194600
- Hip1r: (TS23, RNA in situ) PMID:21267068
- Hipk2: (TS22, RNA in situ) PMID:14681479
- Hk1: (TS22, RNA in situ) PMID:14681479; (TS22, RNA in situ) PMID:17626619
- Hk2: (TS22, RNA in situ) PMID:17626619
- Hk3: (TS22, RNA in situ) PMID:17626619
- Hmbs: (TS22, RNA in situ) PMID:14681479; (TS28, knock-in reporter) PMID:24194600
- Hmg20a: (TS23, RNA in situ) PMID:21267068
- Hmg20b: (TS28, northern) PMID:10486208
- Hmga1: (TS22, RNA in situ) PMID:8957086; (TS23, RNA in situ) PMID:21267068
- Hmga1b: (TS23, RNA in situ) PMID:21267068
- Hmga2: (TS23, RNA in situ) PMID:21267068
- Hmgb2: (TS23, RNA in situ) PMID:21267068
- Hmgn1: (TS22, RNA in situ) PMID:12466854; (TS22, RNA in situ) PMID:14681479
- Hmgn5 (high-mobility group nucleosome binding domain 5): (TS28, northern) PMID:10692437
- Hmox2: (TS22, RNA in situ) PMID:14681479
- Hnrnpdl: (TS22, RNA in situ) PMID:14681479
- Hoxa2: (TS22, RNA in situ) PMID:14681479
- Hoxa3: (TS20, RNA in situ); (TS20, RNA in situ) PMID:2904354
- Hoxa4: (TS20, RNA in situ) PMID:2576400; (TS20, RNA in situ)
- Hoxa5: (TS23, RNA in situ) PMID:12815622; (TS20, RNA in situ); 1 more
- Hoxb3: (TS20, RNA in situ) PMID:1582411
- Hoxb4: (TS20, RNA in situ) PMID:2576400
- Hoxd3: (TS20, RNA in situ) PMID:8710855; (TS25, RNA in situ) PMID:8710855
- Hoxd4: (TS20, RNA in situ) PMID:2576400
- Hpgds: (TS22, RNA in situ) PMID:14681479
- Hpn: (TS23, RNA in situ) PMID:21267068
- Hprt1: (TS22, RNA in situ) PMID:14681479; (TS28, knock-in reporter) PMID:24265449
- Hs3st3a1: (TS22, RNA in situ) PMID:14681479
- Hs6st1 (heparan sulfate 6-O-sulfotransferase 1): (TS22, RNA in situ) PMID:14681479; (TS23, RNA in situ) PMID:21267068
- Hsd11b1: (TS22, RNA in situ) PMID:14681479
- Hsd17b10: (TS22, RNA in situ) PMID:14681479
- Hsd17b12: (TS22, RNA in situ) PMID:14681479
- Hsf1: (TS28, knock-in reporter) PMID:24194600
- Hsp90aa1: (TS20, immunohistochemistry) PMID:12136260; (TS23, immunohistochemistry) PMID:12136260; 2 more
- Hspa5: (TS28, knock-in reporter) PMID:24194600
- Hspbap1: (TS28, knock-in reporter) PMID:24194600
- Hspg2: (TS18, immunohistochemistry) PMID:9337134
- Htr1b: (TS28, knock-in reporter) PMID:24194600
- Hunk: (TS22, RNA in situ) PMID:12466854
- Iah1: (TS23, RNA in situ) PMID:21267068
- Iars1: (TS22, RNA in situ) PMID:14681479
- Iars2: (TS22, RNA in situ) PMID:14681479
- Ica1: (TS23, RNA in situ) PMID:21267068; (TS28, RT-PCR) PMID:8603775
- Icmt: (TS22, RNA in situ) PMID:14681479
- Id1: (TS22, RNA in situ) PMID:8922523
- Id2: (TS24, RNA in situ) PMID:8922523
- Id3 (inhibitor of DNA binding 3): (TS24, RNA in situ) PMID:8922523
- Id4: (TS24, RNA in situ) PMID:8922523
- Ide (insulin degrading enzyme): (TS23, RNA in situ) PMID:21267068; (TS22, RNA in situ) PMID:14681479
- Idh2: (TS28, knock-in reporter) PMID:24194600; (TS22, RNA in situ) PMID:14681479; 1 more
- Idh3a: (TS22, RNA in situ) PMID:14681479; (TS22, RNA in situ) PMID:17626619
- Idh3b: (TS22, RNA in situ) PMID:17626619; (TS22, RNA in situ) PMID:14681479
- Idh3g: (TS22, RNA in situ) PMID:14681479; (TS22, RNA in situ) PMID:17626619
- Ier5l: (TS23, RNA in situ) PMID:21267068
- Ifnar1: (TS22, RNA in situ) PMID:12466854
- Ifnar2 (interferon (alpha and beta) receptor 2): (TS22, RNA in situ) PMID:12466854
- Ifng: (TS28, knock-in reporter) PMID:24194600
- Ifngr2: (TS22, RNA in situ) PMID:12466854
- Ift172: (TS28, knock-in reporter) PMID:24194600
- Ift43: (TS28, knock-in reporter) PMID:24194600
- Iho1: (TS28, knock-in reporter) PMID:24194600
- Iigp1: (TS22, RNA in situ) PMID:14681479; (TS23, RNA in situ) PMID:21267068
- Iigp1b: (TS23, RNA in situ) PMID:21267068
- Ikzf3 (IKAROS family zinc finger 3): (TS28, knock-in reporter) PMID:24194600
- Ikzf5: (TS28, knock-in reporter) PMID:24194600
- Il10rb: (TS22, RNA in situ) PMID:14681479; (TS22, RNA in situ) PMID:12466854
- Il6ra: (TS28, knock-in reporter) PMID:24194600
- Il6st: (TS28, knock-in reporter) PMID:24194600
- Ilk: (TS28, knock-in reporter) PMID:24194600
- Immt: (TS23, RNA in situ) PMID:21267068
- Impa1: (TS22, RNA in situ) PMID:14681479
- Impdh2: (TS22, RNA in situ) PMID:14681479
- Inf2: (TS28, knock-in reporter) PMID:24194600
- Ing2 (inhibitor of growth family, member 2): (TS28, knock-in reporter) PMID:24194600
- Inhbb: (TS28, knock-in reporter) PMID:24194600
- Ino80d: (TS28, knock-in reporter) PMID:24194600
- Inpp5e: (TS28, knock-in reporter) PMID:24194600
- Inppl1: (TS22, RNA in situ) PMID:14681479
- Ints12: (TS28, knock-in reporter) PMID:24194600
- Ints15: (TS23, RNA in situ) PMID:21267068
- Invs: (TS23, RNA in situ) PMID:21267068
- Ipp: (TS28, knock-in reporter) PMID:24194600
- Iqgap1: (TS28, northern) PMID:15457341
- Iqgap2 (IQ motif containing GTPase activating protein 2): (TS28, northern) PMID:15457341
- Iqsec3 (IQ motif and Sec7 domain 3): (TS28, knock-in reporter) PMID:24194600
- Iqub: (TS28, knock-in reporter) PMID:24194600
- Irak2 (interleukin-1 receptor-associated kinase 2): (TS28, knock-in reporter) PMID:24194600
- Irs4 (insulin receptor substrate 4): (TS23, RNA in situ) PMID:21267068
- Isca1: (TS28, knock-in reporter) PMID:24194600
- Isl1: (TS28, immunohistochemistry) PMID:18985716; (TS18, immunohistochemistry) PMID:18985716; 4 more
- Islr: (TS28, RNA in situ) PMID:10512678
- Itch: (TS28, knock-in reporter) PMID:24194600
- Itga3 (integrin alpha 3): (TS23, RNA in situ) PMID:21267068; (TS22, RNA in situ) PMID:14681479
- Itga4: (TS22, RNA in situ) PMID:14681479
- Itgb8: (TS28, knock-in reporter) PMID:24194600
- Itpa: (TS22, RNA in situ) PMID:14681479
- Itsn1: (TS22, RNA in situ) PMID:14681479
- Ivd: (TS22, RNA in situ) PMID:14681479
- Ivns1abp: (TS23, RNA in situ) PMID:21267068
- Iyd: (TS20, RNA in situ) PMID:20578903; (TS25, RNA in situ) PMID:20578903; 3 more
- Izumo1r: (TS28, knock-in reporter) PMID:24194600
- Jade3: (TS22, RNA in situ) PMID:14681479
- Jag2: (TS28, knock-in reporter) PMID:24194600
- Jak2 (Janus kinase 2): (TS23, RNA in situ) PMID:21267068
- Jam3: (TS28, knock-in reporter) PMID:24194600
- Jarid2: (TS22, RNA in situ) PMID:14681479
- Jtb: (TS28, knock-in reporter) PMID:24194600
- Jun: (TS22, RNA in situ) PMID:14681479
- Junb: (TS28, knock-in reporter) PMID:24194600
- Jup: (TS28, knock-in reporter) PMID:24194600
- Kcna1: (TS28, knock-in reporter) PMID:24194600
- Kcnb1: (TS28, knock-in reporter) PMID:24194600
- Kcnj11: (TS28, knock-in reporter) PMID:24194600
- Kcnj15 (potassium inwardly-rectifying channel, subfamily J, member 15): (TS20, RNA in situ) PMID:10906485; (TS23, RNA in situ) PMID:21267068; 2 more
- Kdf1: (TS23, RNA in situ) PMID:21267068
- Kdm1b (lysine (K)-specific demethylase 1B): (TS22, RNA in situ) PMID:14681479
- Kif11: (TS22, RNA in situ) PMID:14681479
- Kif15: (TS22, RNA in situ) PMID:14681479
- Kif1b: (TS28, knock-in reporter) PMID:24194600
- Kif23: (TS23, RNA in situ) PMID:21267068
- Kif2c: (TS23, RNA in situ) PMID:21267068; (TS28, knock-in reporter) PMID:24194600
- Kif4: (TS22, RNA in situ) PMID:14681479
- Kif5b (kinesin family member 5B): (TS22, RNA in situ) PMID:14681479
- Kifc1: (TS22, RNA in situ) PMID:14681479
- Kifc2: (TS22, RNA in situ) PMID:14681479; (TS28, knock-in reporter) PMID:24194600
- Kifc3: (TS28, knock-in reporter) PMID:24194600
- Kifc5b: (TS22, RNA in situ) PMID:14681479
- Kit: (TS22, RNA in situ) PMID:14681479; (TS22, RNA in situ) PMID:1699718
- Kitl: (TS22, RNA in situ) PMID:14681479
- Kiz (kizuna centrosomal protein): (TS23, RNA in situ) PMID:21267068
- Klf7: (TS28, knock-in reporter) PMID:24194600
- Klf9: (TS28, knock-in reporter) PMID:24194600
- Klhdc2: (TS28, knock-in reporter) PMID:24194600
- Klhdc7a: (TS28, knock-in reporter) PMID:24194600
- Klhl14: (TS23, RNA in situ) PMID:21267068
- Klhl5: (TS28, knock-in reporter) PMID:24194600
- Kpna1: (TS23, RNA in situ) PMID:21267068
- Kpna2: (TS22, RNA in situ) PMID:14681479
- Kpna4: (TS22, RNA in situ) PMID:14681479
- Kremen1: (TS22, RNA in situ) PMID:14681479; (TS23, RNA in situ) PMID:21267068
- Krit1: (TS28, knock-in reporter) PMID:24194600
- Krt18: (TS23, RNA in situ) PMID:21267068
- Krt9 (keratin 9): (TS28, knock-in reporter) PMID:24194600
- Krtap11-1: (TS22, RNA in situ) PMID:12466854
- Kyat1: (TS23, RNA in situ) PMID:21267068; (TS22, RNA in situ) PMID:14681479
- Lama4: (TS28, knock-in reporter) PMID:24194600
- Lama5: (TS23, RNA in situ) PMID:21267068
- Lamc1: (TS22, RNA in situ) PMID:14681479

Identifier: EMAPA:17068
Parent terms: is a foregut gland; is a endocrine gland; part of gut
Child terms with annotated genes: thyroglossal duct (5); thyroid gland isthmus (2); thyroid gland lobe (9); ultimobranchial body (5); thyroid gland follicle (6)
